Organism: Homo sapiens
Source: DrugCentral

Targets (8):
- GLA (galactosidase alpha): pharmacological chaperone; mechanism of action; pIC50 7.15; enzyme
- LCT (lactase): pIC50 4.3; enzyme
- AGL (amylo-alpha-1,6-glucosidase and 4-alpha-glucanotransferase): pIC50 5; enzyme
- SI (sucrase-isomaltase): pIC50 6.59; enzyme
- MGAM (maltase-glucoamylase): pIC50 5.82; enzyme
- GBA2 (glucosylceramidase beta 2): pIC50 4; enzyme
- GLB1 (galactosidase beta 1): pIC50 4.05; enzyme
- GAA (alpha glucosidase): pIC50 5.22; enzyme

Compound: migalastat
